Organism: Homo sapiens
Source: ChEA3 tissue library, brain
Content: genes co-expressed with the factor in samples of this tissue

Co-expressed genes (300):
PRR35, CBLN3, GABRA6, SHISA8, DAB2IP, GRM4, DOC2B, NRXN2, SLC22A31, NXPH3, GRIN2C, GABRD, LCN8, TLE2, CHGB, PCP2, CSDC2, BARHL2, SPOCK2, DAO, TNXB, SAMD14, PVALB, KCNK9, CHN2,
GNG13, PLK5, PKD1, AVPR2, TMEM151B, KCNC1, MTCL2, FAT2, TSPAN9, MDGA1, IL16, SKI, ABLIM1, TIAM1, KCNC3, AJM1, ATN1, CAMKK2, SPTB, TUBB4A, KCTD2, SLC8A2, IQSEC3, PPP2R5B, CLSTN3,
MCF2L, CRTAM, NPTX1, CDH22, MTSS2, LMAN1L, NISCH, TLE5, ZIC1, PRRT2, WSCD2, CRTC1, AC072052.7, SCRT1, SEMA3G, KLC2, PPFIA4, TMEM63C, MAPK8IP3, CIC, CLDN9, ZIC4, HID1, KRT31, PDIA2,
TLR9, MAPT, AP002530.2, ATP1A3, FAM131B, SYT2, MMP24, ABLIM3, ATP6V1G2, KCND2, ACAP3, EEF1A2, CHRD, ZP2, ABTB1, SLC12A5, CACNG7, MTCL1, CDC42BPG, SRCIN1, SPOCK1, AC138969.4, SCN1B, NYAP1, PDZD4,
CADM3, ALDOC, CBX7, ENO2, FAM131C, HPCAL1, ADAM11, SPPL2C, INPP5J, CPLX2, FUT7, RP5-1187M17.10, SHANK1, GRK2, SYNGR1, ADGRL1, NRIP2, STX1B, L1CAM, RBFOX3, NDRG4, GDI1, TMCC2, GPR162, PIP5K1C,
APBB1, CA4, ATP1A1, RP11-5A19.5, DLG4, TEF, ARHGAP23, PHYHIP, STXBP1, MAPK8IP2, SH3GL2, SBF1, ZFYVE28, GRAMD1B, GOLGA7B, RAB37, MAST1, PKD1P1, DNAJB2, SCAMP5, BRSK1, SPTBN2, CASP12, CKMT1B, SLC1A6,
KCNK1, EN2, PRR36, GGT7, PLCH2, ITM2B, CTIF, ZCCHC12, FBXO31, GABBR1, SLC22A17, CLSTN1, NFIX, BCL6, NLGN2, TPCN1, LHFPL4, HTR5A, PLCXD3, SREBF2, KIFC2, STMN3, GALNT9, INPP5A, MGAT3,
CBFA2T3, SEZ6L2, FKBP8, KLF9, LMTK3, CAMK2B, RGS11, CADM4, CALN1, ATP1B2, PLEKHG5, CYP26B1, TMEM178A, NR1D1, RUSC2, CAMK2N2, MAPRE3, GRID2IP, ANK1, PRR12, APC2, CCDC85C, SNAP91, KIAA0513, TRIM3,
ZBTB18, CAMTA2, TMEM240, WBP2, HCN2, CA10, MINK1, SHANK3, NDRG2, GRM1, CRHR1, GRINA, THRA, AC000078.5, DUSP8, GNAO1, CARMIL3, SHF, ABCA2, KNDC1, SV2A, PPFIA3, PSD2, AC255361.1, KIF1A,
RELN, PPP1R9B, MT-ND2, CEP170B, LINGO3, CACNA2D2, IGLON5, ARHGEF10L, HR, MEF2D, DHFRP2, ARHGEF33, ARHGEF25, C14orf132, AGAP3, IRF2BP1, GSK3A, MLLT6, NPIPA1, IGSF8, KCNJ9, SLC32A1, CDKN1B, TPRN, GAS7,
SLC6A7, CNTNAP1, MADD, CLIP3, LMTK1, LRRC4B, ANAPC2, NIPAL3, KCNQ2, FAIM2, DIRAS2, GNAS, RASGRF1, MAPKBP1, TNPO2, RNF112, RP11-216L13.21, EVI5L, DNAJC5, ABCA3, HRH3, CTSF, KCNJ12, TSPYL4, JPH4,
APLP1, CACNA1G, PRKCZ, MAP3K10, GRIK5, RHOB, GNB1, CELF3, SLC9A3, RPS6KA4, DISP2, CLIP2, ARHGAP33, MAB21L1, PPM1H, CPE, PRRT1, PODXL2, TOM1L2, CRY2, RTN1, FBXO41, TMEM145, LOC440461, TLCD3B

Transcription factor: BARHL1 (BarH like homeobox 1)
